Organism: Caenorhabditis elegans
Source: Alliance of Genome Resources disease annotations
Evidence codes: IEA electronic annotation

Associated genes (1):
- mek-2 (Dual specificity mitogen-activated protein kinase kinase mek-2): implicated via orthology, IEA based on MAP2K1 (Hsa)

Disease: melorheostosis
An osteosclerosis that has material basis in a mutation of the LEMD3 gene which results in a hyperdense bony cortex.
Identifier: DOID:4253
Synonyms: MEL; Melorheostoses; MELORHEOSTOSIS, ISOLATED; MELORHEOSTOSIS, ISOLATED, SOMATIC MOSAIC; Melorheostosis of Leri
Parent terms: is a osteosclerosis
